inositol phosphoceramide synthase activity
Candida albicans SC5314, Gene Ontology annotations

Catalysis of the reaction: phytoceramide + inositol phosphate = inositol phosphoceramide + diacylglycerol.

Identifier: GO:0045140
Synonyms: IPC synthase activity
Parent terms: is a hexosyltransferase activity
Aspect: molecular function
Evidence codes: ISS sequence or structural similarity

Genes annotated directly (1):
- AUR1 (inositol phosphorylceramide synthase): enables, ISS PMID:10564728
